# HSFX2 (heat shock transcription factor family, X-linked 2)

Organism: Homo sapiens
Source: ChEA3 tissue library, skin
Content: genes co-expressed with the factor in samples of this tissue

Co-expressed genes (300):
AP000857.2, RP1-59B16.1, RP11-521C20.1, ZNF859P, PRDX2P3, USP9YP28, MTND5P21, RP11-753B7.2, RP11-734E19.1, CTB-47B8.5, AC131056.6, PRADC1P1, XTBD1P1, RP11-263I1.1, MRPL57P8, RPS10P28, EIF1AXP2, RAB9BP1, CTA-276O3.4, RP4-700A9.1, FCF1P10, AC007568.1, RP11-96J15.2, PATE1, BRPF1,
HMGN1P2, RP11-178C3.1, TRAF6P1, TBC1D3JP, RAB28P5, RP4-816N1.8, HMGB3P31, AC133141.1, FNDC8, RP11-57G22.1, RP11-93L14.1, EEF1B2P1, GJC3, RPL21P1, HSFY2, C1GALT1P3, APOOP1, CTD-2611O12.6, AK2P2, ATP5MFP6, RAP1BP1, RPL7L1P8, SLC6A4, TPRKBP1, PWWP3B,
CD101, S100G, RP11-676M6.1, ZNF275, RFPL3S, COX5BP6, AC067940.1, UBL5P2, RP11-254B13.4, AKR7L, RP11-325E14.5, MIPEP, CEACAMP8, AC015977.5, UBE2V1P1, PSG7, RP11-242D8.3, FOXRED1, ZNF852, RPL7P36, PDK2, OR10AA1P, CTD-3138B18.4, RP11-1018J11.1, CEACAMP10,
ADORA2B, RP11-496H1.1, RP11-295P9.13, FBXO8, ARL6IP1P2, PANK4, SPATA3, AC114737.3, RP11-573G6.2, AC074121.4, CTA-253N17.1, C11orf65, LINC03124, AP000349.1, AP000349.2, RP11-339B21.8, RNF5P1, VDAC1P6, PLA2G5, RPS12P21, NBPF7P, EIF4HP2, AC096775.2, RPSAP23, RP5-1053E7.3,
RP1-149A16.16, ZNF586, RP11-63A23.2, DLG3, TRIM74, AC009237.11, SETP8, HMGN2P8, DET1, AC019181.3, RP4-800G7.1, RP11-110J1.2, PPIAP32, RPS21P4, HSPA8P6, CGB8, FTLP1, ALG9, RP11-677M14.6, ZRSR2P1, MTCO2P19, AC027612.1, TCIM, CTSL3P, CFAP20DC,
RP11-91K8.2, RP11-291O7.1, TLCD4-RWDD3, BLZF1, RP11-576C2.1, RP11-507K13.6, NBPF12, COPS5P1, ZMYM5, GUCY1B1, DSTNP2, RP11-51F16.9, TUBAP1, RP5-849H19.2, CPSF4, NDUFB4P5, HNRNPA1P51, RP11-953B20.2, RGPD6, RP3-415N12.1, RP11-52I18.1, IFNW1, KASH5, STXBP5, RP11-102D18.1,
HDHD5, CH17-164J11.1, AC004159.1, SLC12A8, CIPC, RAD23BP1, RP11-700P18.2, RP1-130G2.1, GOLGA6L3P, RPS2P48, BTRC, RP11-382N13.3, DDX50P2, RP11-480N24.4, MRPS6, RP11-793H13.10, HNRNPA1P2, ATPSCKMT, CTD-2194F4.2, EIF4E2, RP11-757G14.3, RP11-163E9.1, ATP6AP1L, FAM86B3P, INSIG2,
RSU1P2, LMLN, RP11-641A6.5, ATP5MGP3, RP11-64C12.3, PFN1P12, HMGB1P16, TCEAL7, RP11-420K10.1, CD99P1, RP11-318A15.7, COG3, RP11-312A15.3, STEEP1, HCST, MLH1, RP11-810P12.1, AC079767.3, CRTC3, TMA16P1, RP11-586E1.1, SUCLA2P1, FABP5P3, RP11-404P21.9, AC016753.1,
AP000620.1, MRPL30P1, COA7, ANKRD54, DERL2, TSFM, RPL9P5, RP11-56B16.2, CCDC73, LUM, AC243945.1, FMO6P, USP9YP14, GJB7, TRIM6, RPL23AP78, MTCYBP4, RPL9P32, TUBAP4, RP4-675G8.3, RP11-546B8.1, APPL2, TIMM9P2, GRIK1, OR7A5,
RPL10P3, TPT1P13, C17orf75, HNRNPA1L2, RIPK3, LILRA4, RP11-465N4.2, SMPD2, RP11-734J24.1, NLGN4Y, CNN2P9, RPL12P6, SLC7A7, AURKA, COX10, ZNF14, SUMO2P10, RP11-1070A24.1, NPC2, RPL5P35, RP11-347H15.2, COL4A4, RP11-115C21.4, TRIP4, CDC27P2,
RPL12P15, CHCHD4, ATP5MC1P8, IFT52, CCNB3, MAGOH3P, RAMACL, GNA14, E2F6, GLULP3, AC066615.1, RP11-507E23.1, TULP3, GRIN3B, UBE3D, RP11-1149M3.2, HMG20A, ACOT8, SLC27A4, CLNS1AP1, SERPINE4P, FLAD1, DNAJC18, REC114, USP9YP13,
SELENOF, SPDYE9, ZNF605, RP11-366M4.2, HSPD1P2, RP11-111H13.1, SC5D, PPIAP28, ASB5, ZNF280B, EIF2AK2, RP11-291H24.1, IP6K3, NDUFB4P2, CEACAMP6, CTC-421K24.1, RPL21P28, RP1-253B10.1, IFT88, APOM, KRT18P14, PA2G4P3, HMGN2P7, TMEM175, GLULP4
